Influenza A virus (A/seal/Mass/1/1980(H7N7)): curated Gene Ontology annotations
Source: UniProt-GOA
Evidence codes: ISS sequence or structural similarity

host cell cytoplasm (cellular component, GO:0030430)
- PA (Protein PA-X): located in, ISS

host cell nucleus (cellular component, GO:0042025)
- PA: located in, ISS
